Organism: Saccharomyces cerevisiae S288C
Source: Gene Ontology annotations
Aspect: molecular function
Evidence codes: EXP inferred from experiment; IBA biological aspect of ancestor; IDA direct assay; IEA electronic annotation; IMP mutant phenotype

Genes annotated directly (1):
- URA6: enables, EXP PMID:1333436; EXP PMID:16240436; IDA PMID:1655742; IMP PMID:1655742; 3 more

GO term: UMP kinase activity
Catalysis of the reaction: ATP + UMP = ADP + UDP.
Identifier: GO:0033862
Parent terms: is a nucleoside monophosphate kinase activity
